# PMC4945497 F2

Organism: Homo sapiens
Source: Enrichr library PFOCR Pathways 2023
Set type: genes read from a pathway figure of a published paper
Resource: https://pfocr.wikipathways.org/

Genes (18):
DAO ELK1 GCK TAB2 CD14 EGFR MOS FLNA FRK TRAF6 MAX DAXX SRF TRAF2 FAS NLK ATF2 EGF

Study: PMC4945497
